positive regulation of transcription regulatory region DNA binding (GO:2000679)
Homo sapiens, miEAA, GO Annotations indirect mature

microRNAs (422):
hsa-miR-2392, hsa-miR-32-5p, hsa-miR-2681-5p, hsa-miR-181d-5p, hsa-miR-7156-5p, hsa-miR-1321, hsa-miR-485-5p, hsa-miR-6828-3p, hsa-miR-6841-3p, hsa-miR-940, hsa-miR-128-1-5p, hsa-miR-10a-3p, hsa-miR-491-5p, hsa-miR-2682-5p, hsa-miR-4515, hsa-miR-1827, hsa-miR-4284, hsa-miR-3154, hsa-miR-6806-5p, hsa-miR-6835-3p, hsa-miR-4316, hsa-miR-6797-5p, hsa-miR-939-5p, hsa-miR-7-1-3p, hsa-miR-5692a,
hsa-miR-138-5p, hsa-miR-30d-3p, hsa-miR-30c-2-3p, hsa-miR-1-3p, hsa-miR-135a-5p, hsa-miR-3065-5p, hsa-miR-766-3p, hsa-miR-4723-5p, hsa-miR-30c-1-3p, hsa-miR-1298-5p, hsa-miR-519a-3p, hsa-miR-130b-5p, hsa-miR-4439, hsa-miR-98-3p, hsa-miR-4513, hsa-miR-6847-3p, hsa-miR-6756-5p, hsa-miR-181b-5p, hsa-miR-6743-3p, hsa-miR-6779-5p, hsa-miR-299-5p, hsa-miR-3909, hsa-miR-30a-3p, hsa-miR-3612, hsa-miR-106b-5p,
hsa-miR-3136-5p, hsa-miR-4537, hsa-miR-5003-3p, hsa-miR-6867-5p, hsa-miR-423-5p, hsa-miR-30b-3p, hsa-miR-4306, hsa-miR-3679-5p, hsa-miR-423-3p, hsa-miR-4668-5p, hsa-miR-675-5p, hsa-miR-6849-3p, hsa-miR-590-5p, hsa-miR-3614-5p, hsa-miR-6512-3p, hsa-miR-4711-3p, hsa-miR-3122, hsa-miR-1233-3p, hsa-miR-1294, hsa-miR-33b-5p, hsa-miR-6788-5p, hsa-miR-744-5p, hsa-let-7e-5p, hsa-miR-324-3p, hsa-miR-6870-5p,
hsa-miR-221-3p, hsa-miR-26a-5p, hsa-miR-484, hsa-miR-181a-5p, hsa-miR-494-3p, hsa-miR-6132, hsa-miR-33b-3p, hsa-miR-762, hsa-miR-1293, hsa-miR-1249-5p, hsa-miR-92a-3p, hsa-miR-302a-5p, hsa-miR-4434, hsa-miR-190a-3p, hsa-miR-5003-5p, hsa-miR-3197, hsa-miR-4476, hsa-miR-29b-3p, hsa-miR-4728-5p, hsa-miR-3202, hsa-miR-130a-3p, hsa-miR-6883-5p, hsa-miR-4531, hsa-miR-6746-5p, hsa-miR-7849-3p,
hsa-miR-4753-3p, hsa-miR-3928-3p, hsa-miR-300, hsa-miR-539-5p, hsa-miR-4649-3p, hsa-miR-374a-5p, hsa-miR-4478, hsa-miR-4662a-3p, hsa-miR-4475, hsa-miR-7854-3p, hsa-miR-4273, hsa-miR-4763-3p, hsa-miR-544a, hsa-miR-494-5p, hsa-miR-4483, hsa-miR-6794-5p, hsa-miR-759, hsa-miR-122-5p, hsa-miR-1207-5p, hsa-miR-6781-5p, hsa-miR-363-5p, hsa-miR-377-5p, hsa-miR-29a-3p, hsa-miR-125a-5p, hsa-miR-6129,
hsa-miR-23a-3p, hsa-miR-23b-3p, hsa-miR-6728-5p, hsa-miR-483-5p, hsa-miR-130b-3p, hsa-miR-196b-3p, hsa-miR-7-2-3p, hsa-miR-5192, hsa-miR-30e-3p, hsa-miR-576-5p, hsa-miR-6511a-5p, hsa-miR-543, hsa-miR-1295b-3p, hsa-miR-4534, hsa-miR-335-5p, hsa-miR-3925-3p, hsa-miR-4717-5p, hsa-miR-603, hsa-miR-3118, hsa-miR-3148, hsa-miR-615-3p, hsa-miR-3929, hsa-miR-92a-2-5p, hsa-miR-106a-5p, hsa-miR-3184-5p,
hsa-miR-4468, hsa-miR-132-3p, hsa-miR-29b-1-5p, hsa-miR-4739, hsa-miR-6081, hsa-miR-580-3p, hsa-miR-10b-5p, hsa-miR-450a-1-3p, hsa-miR-6851-5p, hsa-miR-16-1-3p, hsa-miR-3942-3p, hsa-miR-6765-5p, hsa-miR-1910-3p, hsa-miR-4516, hsa-miR-769-3p, hsa-miR-329-3p, hsa-miR-1304-5p, hsa-miR-6808-5p, hsa-miR-502-5p, hsa-miR-6762-5p, hsa-miR-181c-5p, hsa-miR-6083, hsa-miR-3199, hsa-miR-98-5p, hsa-miR-1277-5p,
hsa-miR-6761-5p, hsa-miR-8052, hsa-miR-6820-3p, hsa-miR-548c-3p, hsa-miR-93-3p, hsa-miR-3163, hsa-miR-4510, hsa-miR-3179, hsa-miR-6793-3p, hsa-miR-4262, hsa-miR-3941, hsa-miR-1273h-5p, hsa-miR-633, hsa-miR-6836-5p, hsa-miR-6895-5p, hsa-miR-211-5p, hsa-miR-6780a-5p, hsa-miR-8061, hsa-miR-1182, hsa-miR-4318, hsa-miR-3918, hsa-miR-93-5p, hsa-miR-6131, hsa-miR-215-5p, hsa-miR-1236-5p,
hsa-miR-4693-5p, hsa-miR-3175, hsa-miR-1305, hsa-miR-6720-5p, hsa-miR-6748-5p, hsa-miR-6847-5p, hsa-miR-7847-3p, hsa-miR-6130, hsa-miR-3180-5p, hsa-miR-6878-5p, hsa-miR-3152-3p, hsa-miR-33a-5p, hsa-miR-650, hsa-miR-663a, hsa-miR-548ah-5p, hsa-miR-6085, hsa-miR-133a-5p, hsa-miR-2467-3p, hsa-miR-410-5p, hsa-miR-7160-5p, hsa-miR-6133, hsa-miR-5582-3p, hsa-let-7i-5p, hsa-miR-665, hsa-miR-574-5p,
hsa-miR-1225-3p, hsa-miR-922, hsa-miR-214-3p, hsa-miR-6825-5p, hsa-miR-1227-5p, hsa-miR-520h, hsa-miR-210-3p, hsa-miR-7850-5p, hsa-miR-6869-5p, hsa-miR-664a-3p, hsa-miR-4257, hsa-miR-3689b-3p, hsa-miR-128-3p, hsa-miR-30b-5p, hsa-miR-203a-3p, hsa-miR-4802-5p, hsa-miR-6876-5p, hsa-miR-6771-3p, hsa-miR-133a-3p, hsa-miR-6840-3p, hsa-miR-135b-5p, hsa-miR-3692-5p, hsa-miR-6127, hsa-miR-1270, hsa-miR-4779,
hsa-miR-4325, hsa-miR-129-5p, hsa-miR-144-3p, hsa-miR-362-3p, hsa-miR-25-3p, hsa-miR-1253, hsa-miR-185-5p, hsa-miR-15a-3p, hsa-miR-6770-5p, hsa-miR-627-3p, hsa-miR-8080, hsa-miR-212-3p, hsa-miR-15b-5p, hsa-miR-146a-5p, hsa-miR-421, hsa-miR-6876-3p, hsa-miR-5703, hsa-miR-519e-5p, hsa-miR-483-3p, hsa-miR-466, hsa-miR-6513-5p, hsa-miR-4263, hsa-miR-5186, hsa-miR-192-5p, hsa-miR-6516-5p,
hsa-miR-6777-5p, hsa-miR-124-3p, hsa-miR-151a-3p, hsa-miR-26b-5p, hsa-miR-626, hsa-miR-299-3p, hsa-miR-30a-5p, hsa-miR-6134, hsa-miR-6769b-5p, hsa-miR-422a, hsa-miR-3940-3p, hsa-miR-3605-5p, hsa-miR-7977, hsa-miR-3609, hsa-miR-519b-3p, hsa-miR-4443, hsa-miR-128-2-5p, hsa-miR-6870-3p, hsa-miR-6515-5p, hsa-miR-6845-5p, hsa-miR-4505, hsa-miR-141-3p, hsa-miR-3674, hsa-miR-6880-5p, hsa-miR-146b-5p,
hsa-miR-4756-5p, hsa-miR-149-3p, hsa-miR-1193, hsa-miR-4688, hsa-miR-190a-5p, hsa-miR-92b-3p, hsa-miR-5197-3p, hsa-miR-6071, hsa-miR-206, hsa-miR-6760-5p, hsa-miR-509-3p, hsa-miR-6855-3p, hsa-miR-6769a-5p, hsa-miR-4457, hsa-miR-21-5p, hsa-miR-190b-5p, hsa-miR-6807-5p, hsa-miR-6852-3p, hsa-miR-6739-3p, hsa-miR-34b-5p, hsa-miR-135b-3p, hsa-miR-1178-5p, hsa-miR-892a, hsa-miR-3973, hsa-miR-27a-3p,
hsa-miR-4681, hsa-miR-20b-5p, hsa-miR-520g-3p, hsa-miR-6499-3p, hsa-miR-6857-3p, hsa-miR-676-5p, hsa-miR-1247-3p, hsa-miR-6086, hsa-miR-16-5p, hsa-miR-214-5p, hsa-miR-2115-3p, hsa-miR-149-5p, hsa-miR-6766-5p, hsa-miR-410-3p, hsa-miR-744-3p, hsa-miR-297, hsa-miR-3150a-3p, hsa-miR-6785-5p, hsa-miR-7855-5p, hsa-miR-7111-5p, hsa-miR-6893-5p, hsa-miR-3164, hsa-miR-887-5p, hsa-miR-376a-5p, hsa-miR-1185-5p,
hsa-miR-19b-3p, hsa-miR-8485, hsa-miR-5680, hsa-miR-6745, hsa-miR-28-5p, hsa-miR-455-3p, hsa-miR-5011-5p, hsa-miR-6813-5p, hsa-miR-211-3p, hsa-miR-6514-3p, hsa-miR-4731-5p, hsa-miR-3913-5p, hsa-miR-3689a-3p, hsa-miR-497-5p, hsa-miR-4669, hsa-miR-5787, hsa-miR-6884-5p, hsa-miR-5698, hsa-miR-519d-3p, hsa-miR-8082, hsa-miR-3689d, hsa-miR-100-5p, hsa-miR-620, hsa-miR-505-3p, hsa-miR-4672,
hsa-miR-1915-5p, hsa-miR-381-3p, hsa-miR-6811-3p, hsa-miR-7159-5p, hsa-miR-6799-5p, hsa-miR-7106-5p, hsa-miR-139-3p, hsa-miR-6763-5p, hsa-miR-4790-5p, hsa-miR-17-5p, hsa-miR-323b-5p, hsa-miR-99a-5p, hsa-miR-134-5p, hsa-miR-4644, hsa-miR-515-5p, hsa-miR-4716-3p, hsa-let-7a-5p, hsa-miR-450b-3p, hsa-miR-186-5p, hsa-miR-6873-5p, hsa-miR-5586-3p, hsa-miR-4695-5p, hsa-miR-1343-5p, hsa-miR-199a-3p, hsa-miR-24-3p,
hsa-miR-20a-5p, hsa-miR-223-5p, hsa-miR-500a-3p, hsa-miR-6889-5p, hsa-miR-519c-3p, hsa-miR-449c-5p, hsa-miR-3915, hsa-miR-361-5p, hsa-miR-18b-5p, hsa-miR-222-3p, hsa-miR-567, hsa-miR-3678-3p, hsa-miR-6738-3p, hsa-miR-5089-5p, hsa-miR-1258, hsa-miR-4438, hsa-miR-4755-3p, hsa-miR-526b-3p, hsa-miR-7515, hsa-miR-574-3p, hsa-miR-4760-5p, hsa-miR-3689c
